# cellular response to bisphenol A

Organism: Mus musculus
Source: Gene Ontology annotations
Aspect: biological process
Evidence codes: IDA direct assay

Any process that results in a change in state or activity of a cell (in terms of movement, secretion, enzyme production, gene expression, etc.) as a result of a bisphenol A stimulus.

Genes annotated directly (3):
- Dnmt1 (DNA methyltransferase 1): acts upstream of or within, IDA PMID:21980460
- Dnmt3a (DNA methyltransferase 3A): acts upstream of or within, IDA PMID:21980460
- Slc1a1 (solute carrier family 1 (neuronal/epithelial high affinity glutamate transporter, system Xag), member 1): acts upstream of or within, IDA PMID:21980460

Identifier: GO:1903926
Parent terms: is a cellular response to oxygen-containing compound; is a response to bisphenol A
